# fibroblast growth factor binding

Organism: Homo sapiens
Source: Harmonizome dataset GO Molecular Function Annotations 2025
Set type: molecular function
Association: gene-molecular function associations from curated gene annotations
Measurement: association by literature curation

Interacting selectively and non-covalently with a fibroblast growth factor. (Gene Ontology, GO_0017134)

Genes (21):
API5, CEP57, CXCL13, FGFBP3, FGFR1, FGFR2, FGFR3, FGFR4, FGFRL1, FIBP, GLG1, GPC1, ITGAV, ITGB3, KL, KLB, RPS19, RPS2, S100A13, SCN5A, THBS1

Link: http://amigo.geneontology.org/amigo/term/GO:0017134
